Organism: Homo sapiens
Source: DisGeNET, curated associations
Class: Congenital Abnormality

Associated genes (5):
- ACVR2B (activin A receptor type 2B): score 0.50; CTD; 1 papers
- GDF1 (growth differentiation factor 1): score 0.30; CTD; 0 papers
- CRIPTO (cripto, EGF-CFC family member): score 0.30; CTD; 1 papers
- LEFTY2 (left-right determination factor 2): score 0.30; CTD; 1 papers
- MMP21 (matrix metallopeptidase 21): score 0.30; CTD; 1 papers

Disease: Polysplenia Syndrome
UMLS: C0265357
